Set: Decreased Memory-Marker CD4-negative NK T Cell Number (MP:0013513)
Species: Mus musculus
Database: Enrichr library KOMP2 Mouse Phenotypes 2022
Set type: genes associated with a phenotype
Resource: https://www.mousephenotype.org/

Genes (9):
- Abcg8 (ATP binding cassette subfamily G member 8)
- Bach2 (BTB and CNC homology, basic leucine zipper transcription factor 2)
- Clpp (caseinolytic mitochondrial matrix peptidase proteolytic subunit)
- Cog6 (component of oligomeric golgi complex 6)
- Gimap6 (GTPase, IMAP family member 6)
- Gmds (GDP-mannose 4, 6-dehydratase)
- Hbs1l (Hbs1-like (S. cerevisiae))
- Nub1 (negative regulator of ubiquitin-like proteins 1)
- Sik3 (SIK family kinase 3)
